Organism: Macaca mulatta
Source: Gene Ontology annotations
Aspect: biological process
Evidence codes: IEA electronic annotation

Genes annotated directly (1):
- SEMA4D (semaphorin 4D): involved in, IEA

Further genes annotated to more specific terms (9):
- BMP7 (bone morphogenetic protein 7)
- CD44 (CD44 molecule)
- IL1B (interleukin 1 beta)
- JAM2 (junctional adhesion molecule 2)
- MSN (moesin)
- RAC2 (Rac family small GTPase 2)
- S100A8 (S100 calcium binding protein A8)
- S100A9 (S100 calcium binding protein A9)
- STK10 (serine/threonine kinase 10)

GO term: leukocyte aggregation
The adhesion of one leukocyte to one or more other leukocytes via adhesion molecules.
Identifier: GO:0070486
Synonyms: immune cell aggregation; leucocyte aggregation; white blood cell aggregation; white corpuscle aggregation
Parent terms: is a leukocyte cell-cell adhesion
Child terms with annotated genes: monocyte aggregation (3); neutrophil aggregation (2); lymphocyte aggregation (4)
